# mitochondrial large ribosomal subunit (GO:0005762)

Organism: Caenorhabditis elegans
Source: WormEnrichr library Coexpression Predicted GO Cellular Component 2018
Set type: genes predicted for the term from their co-expression with genes already linked to it

Genes (200):
mrpl-19, mrps-23, rps-19, R119.3, mrps-26, nduf-9, cuc-1, mrpl-37, lpd-8, cytb-5.1, etfb-1, rps-16, ZC262.5, rpl-13A, cox-6A, mtrf-1L, F37F2.2, mrpl-16, mpc-2, kdp-1, mrpl-58, ndus-8, taco-1, Y47G6A.9, rpl-23,
nsun-5, T27E9.2, hpo-18, rpl-36A, rsl-24D1, C32E8.9, mppa-1, mrpl-11, rpl-23A.1, mai-2, timm-17B.1, mrps-18B, C35D10.17, nduf-6, bckd-1B, F45G2.8, C14B9.10, F53F1.3, rpl-27, taf-13, rrp-1, rpl-30, asg-2, ndab-2, znf-593,
T02H6.11, mrpl-22, ptps-1, mpc-1, clpp-1, ddl-3, drr-2, alkb-1, rpl-36, R07E4.3, C16A3.5, nol-16, Y22D7AL.10, cox-17, mrpl-47, mrps-24, ZK512.4, ndua-5, rpc-25, natb-1, K12H4.3, Y48G10A.1, mrpl-17, romo-1, mrps-12,
rpl-31, nuo-2, mrpl-55, B0035.15, tba-4, rpl-22, mrpl-23, rps-15, coq-5, F53A3.7, C34C12.8, mrps-17, mrps-18.C, ndua-12, mrpl-49, mrps-18A, C24D10.6, prdx-6, phb-2, daf-31, mrpl-13, F53E10.6, mals-1, Y39B6A.34, mrps-28,
mrps-6, mrpl-51, tufm-2, wah-1, T09A5.5, Y47D3A.21, ech-5, F54A3.5, mrps-21, C11D2.7, djr-1.1, mrps-2, tomm-20, mrpl-10, mrps-11, mrpl-41, C43E11.9, ndua-7, timm-23, dhod-1, rpl-21, psme-3, ubc-14, C07H6.2, Y54E5A.5,
mrpl-34, nduv-2, mppb-1, lsm-6, mrpl-32, mrps-35, F56B3.11, ndub-2, rpl-17, dnj-21, tin-10, F45G2.9, ZK1127.4, ndua-2, R151.10, mrpl-21, rpl-29, cyn-3, gldi-1, mrps-7, emg-1, rpl-32, Y53G8AR.8, mrps-15, clk-1,
lpd-5, set-29, dnc-5, rpl-28, rps-23, mrps-14, mrpl-15, F10E9.4, coq-3, mrps-9, ucr-11, F54D5.7, oxa-1, mrps-25, mrps-5, cpr-8, sdhd-1, mrpl-28, nduf-5, mrps-22, mrpl-38, nuaf-3, R05D3.6, rpl-26, mrpl-2,
atad-3, dap-3, nuo-6, cri-3, moag-4, rps-27A, ndub-8, mrps-16, mrpl-46, rpl-35, rps-26, moma-1, cps-6, ndub-3, ndab-1, cox-15, mtss-1, har-1, daf-41, C45E5.1, W04C9.4, rplp-1, cyn-1, sod-2, rpl-34
